# Pseudoachondroplasia

Organism: Homo sapiens
Source: Harmonizome dataset DISEASES Text-mining Gene-Disease Association Evidence Scores 2025
Set type: disease
Association: gene-disease associations from automated text-mining of biomedical literature
Measurement: association by text-mining

An osteochondrodysplasia that has_material_basis_in mutations in the COMP gene which results_in short limb dwarfism. (Human Disease Ontology, DOID_0080047)

Genes (117):
- COMP (cartilage oligomeric matrix protein)
- MATN3 (matrilin 3)
- COL9A3 (collagen type IX alpha 3 chain)
- COL9A2 (collagen type IX alpha 2 chain)
- COL9A1 (collagen type IX alpha 1 chain)
- SLC26A2 (solute carrier family 26 member 2)
- ACAN (aggrecan)
- COL2A1 (collagen type II alpha 1 chain)
- COL10A1 (collagen type X alpha 1 chain)
- ADAMTS7 (ADAM metallopeptidase with thrombospondin type 1 motif 7)
- THBS3 (thrombospondin 3)
- THBS4 (thrombospondin 4)
- PDIA4 (protein disulfide isomerase family A member 4)
- FGFR3 (fibroblast growth factor receptor 3)
- ADAMTS12 (ADAM metallopeptidase with thrombospondin type 1 motif 12)
- TRAPPC2 (trafficking protein particle complex subunit 2)
- CREB3L2 (cAMP responsive element binding protein 3 like 2)
- COL11A1 (collagen type XI alpha 1 chain)
- NKX3-2 (NK3 homeobox 2)
- CALML6 (calmodulin like 6)
- CALML4 (calmodulin like 4)
- CALML3 (calmodulin like 3)
- CALML5 (calmodulin like 5)
- CALM3 (calmodulin 3)
- CRELD2 (CRELD disulfide isomerase 2)
- FN1 (fibronectin 1)
- DCN (decorin)
- COL11A2 (collagen type XI alpha 2 chain)
- THBS2 (thrombospondin 2)
- RSPRY1 (ring finger and SPRY domain containing 1)
- EGF (epidermal growth factor)
- FMOD (fibromodulin)
- HAPLN1 (hyaluronan and proteoglycan link protein 1)
- TRPV4 (transient receptor potential cation channel subfamily V member 4)
- SHOX (SHOX homeobox)
- SPARC (secreted protein acidic and cysteine rich)
- HSP90B1 (heat shock protein 90 beta family member 1)
- COL1A1 (collagen type I alpha 1 chain)
- GRN (granulin precursor)
- ATF6 (activating transcription factor 6)
- HSPG2 (heparan sulfate proteoglycan 2)
- ERO1B (endoplasmic reticulum oxidoreductase 1 beta)
- CANX (calnexin)
- ADAMTS4 (ADAM metallopeptidase with thrombospondin type 1 motif 4)
- HSPA5 (heat shock protein family A (Hsp70) member 5)
- TRIP11 (thyroid hormone receptor interactor 11)
- COL27A1 (collagen type XXVII alpha 1 chain)
- NPR2 (natriuretic peptide receptor 2)
- MMP13 (matrix metallopeptidase 13)
- XBP1 (X-box binding protein 1)
- THBS1 (thrombospondin 1)
- BMP2 (bone morphogenetic protein 2)
- IHH (Indian hedgehog signaling molecule)
- GALNS (galactosamine (N-acetyl)-6-sulfatase)
- ADAMTS20 (ADAM metallopeptidase with thrombospondin type 1 motif 20)
- MANF (mesencephalic astrocyte derived neurotrophic factor)
- PRELP (proline and arginine rich end leucine rich repeat protein)
- PRG4 (proteoglycan 4)
- DDIT3 (DNA damage inducible transcript 3)
- ADAMTS3 (ADAM metallopeptidase with thrombospondin type 1 motif 3)
- SERPINH1 (serpin family H member 1)
- PDIA6 (protein disulfide isomerase family A member 6)
- CALR (calreticulin)
- SOX9 (SRY-box transcription factor 9)
- MATN1 (matrilin 1)
- COL1A2 (collagen type I alpha 2 chain)
- SEC23A (SEC23 homolog A, COPII component)
- ZBTB7A (zinc finger and BTB domain containing 7A)
- OMD (osteomodulin)
- SON (SON DNA and RNA binding protein)
- ADAMTS5 (ADAM metallopeptidase with thrombospondin type 1 motif 5)
- MBTPS1 (membrane bound transcription factor peptidase, site 1)
- SPP1 (secreted phosphoprotein 1)
- NPPC (natriuretic peptide C)
- COL5A1 (collagen type V alpha 1 chain)
- CCN6 (cellular communication network factor 6)
- BGN (biglycan)
- ECM1 (extracellular matrix protein 1)
- PTHLH (parathyroid hormone like hormone)
- RUNX2 (RUNX family transcription factor 2)
- ADAMTS6 (ADAM metallopeptidase with thrombospondin type 1 motif 6)
- OSBPL2 (oxysterol binding protein like 2)
- DYM (dymeclin)
- ADAMTS17 (ADAM metallopeptidase with thrombospondin type 1 motif 17)
- SOX5 (SRY-box transcription factor 5)
- CER1 (cerberus 1, DAN family BMP antagonist)
- ZNF385C (zinc finger protein 385C)
- ADAMTS18 (ADAM metallopeptidase with thrombospondin type 1 motif 18)
- TGFB1 (transforming growth factor beta 1)
- VWF (von Willebrand factor)
- ADAMTS10 (ADAM metallopeptidase with thrombospondin type 1 motif 10)
- COL18A1 (collagen type XVIII alpha 1 chain)
- GDF5 (growth differentiation factor 5)
- MID1 (midline 1)
- IBSP (integrin binding sialoprotein)
- FBN1 (fibrillin 1)
- CILP2 (cartilage intermediate layer protein 2)
- TMEM38B (transmembrane protein 38B)
- PTH1R (parathyroid hormone 1 receptor)
- TNC (tenascin C)
- SEC23B (SEC23 homolog B, COPII component)
- LRR1 (leucine rich repeat protein 1)
- POSTN (periostin)
- ADAMTS16 (ADAM metallopeptidase with thrombospondin type 1 motif 16)
- FBN2 (fibrillin 2)
- CREB3L1 (cAMP responsive element binding protein 3 like 1)
- ADAMTS14 (ADAM metallopeptidase with thrombospondin type 1 motif 14)
- ARL1 (ARF like GTPase 1)
- B3GALT6 (beta-1,3-galactosyltransferase 6)
- MMP3 (matrix metallopeptidase 3)
- ADAMTS2 (ADAM metallopeptidase with thrombospondin type 1 motif 2)
- P4HB (prolyl 4-hydroxylase subunit beta)
- DERL3 (derlin 3)
- SLC35D1 (solute carrier family 35 member D1)
- DNAJB11 (DnaJ heat shock protein family (Hsp40) member B11)
- PHEX (phosphate regulating endopeptidase X-linked)
- KLHL26 (kelch like family member 26)
